Gene set: positive regulation of cell cycle (GO:0045787)
Species: Saccharomyces cerevisiae
Database: YeastEnrichr library GO Biological Process 2018
Set type: genes annotated to a Gene Ontology biological process

Genes (19):
- BUR2 (Bur2p)
- CCL1 (TFIIH complex kinase subunit CCL1)
- CDC28 (cyclin-dependent serine/threonine-protein kinase CDC28)
- CKS1 (cyclin-dependent protein kinase regulatory subunit CKS1)
- CLB1 (B-type cyclin CLB1)
- CLB2 (B-type cyclin CLB2)
- CLB3 (B-type cyclin CLB3)
- CLB4 (B-type cyclin CLB4)
- CLB5 (B-type cyclin CLB5)
- CLB6 (B-type cyclin CLB6)
- CLN1 (cyclin CLN1)
- CLN2 (cyclin CLN2)
- CLN3 (cyclin CLN3)
- CTK2 (Ctk2p)
- IRC15 (Irc15p)
- LAM1 (Lam1p)
- MIH1 (putative tyrosine protein phosphatase MIH1)
- SIP3 (Sip3p)
- SSN8 (cyclin-dependent protein serine/threonine kinase regulator SSN8)
